salicin transmembrane transporter activity
Arabidopsis thaliana, Gene Ontology annotations

Enables the transfer of salicin (saligenin-beta-D-glucopyranoside), a glucoside of o-hydroxybenzylalcohol, from one side of a membrane to the other.

Identifier: GO:0042950
Parent terms: is a beta-glucoside transmembrane transporter activity; is a alcohol transmembrane transporter activity
Aspect: molecular function
Evidence codes: IDA direct assay

Genes annotated directly (1):
- SUC9 (sucrose-proton symporter 9): enables, IDA PMID:17098854
